microRNA set: RUNDC3B
Species: Homo sapiens
Database: miEAA, NPInter precursor

microRNAs (1):
hsa-mir-99a
